Organism: Canis lupus familiaris
Source: Gene Ontology annotations
Aspect: biological process
Evidence codes: IBA biological aspect of ancestor; IEA electronic annotation

Genes annotated directly (3):
- MAP2K7 (mitogen-activated protein kinase kinase 7): involved in, IBA; IEA
- MAP3K13 (mitogen-activated protein kinase kinase kinase 13): involved in, IBA; IEA
- MAP3K20 (mitogen-activated protein kinase kinase kinase 20): involved in, IBA; IEA

Genes annotated directly: involved in, IEA (5):
MAP3K5, MAP2K6, TAOK2, MAPK13, MAPK1

GO term: stress-activated MAPK cascade
A MAPK cascade that starts with the activation of a stress-activated MAP kinase cascade.
Identifier: GO:0051403
Synonyms: stress-activated MAPK signaling pathway; stress-activated MAPK signalling pathway; stress-activated MAPKKK cascade; stress-activated MAPKKK signaling pathway; stress-activated MAPKKK signalling pathway
Parent terms: is a MAPK cascade; is a stress-activated protein kinase signaling cascade
